regulation of epidermal growth factor receptor signaling pathway
Homo sapiens, Gene Ontology annotations

Any process that modulates the frequency, rate or extent of epidermal growth factor receptor signaling pathway activity.

Identifier: GO:0042058
Synonyms: regulation of EGF receptor signaling pathway; regulation of EGF receptor signalling pathway; regulation of EGFR signaling pathway
Parent terms: is a regulation of ERBB signaling pathway
Regulates: regulates epidermal growth factor receptor signaling pathway
Child terms with annotated genes: negative regulation of epidermal growth factor receptor signaling pathway (33); positive regulation of epidermal growth factor receptor signaling pathway (32)
Aspect: biological process
Evidence codes: IBA biological aspect of ancestor; IDA direct assay; IMP mutant phenotype; ISS sequence or structural similarity

Genes annotated directly (12):
- AQP5-AS1 (AQP5 and AQP2 antisense RNA 2): involved in, IMP PMID:36117171
- CDH13 (cadherin 13): involved in, IMP PMID:17573778
- CEACAM1 (CEA cell adhesion molecule 1): involved in, ISS
- FER (FER tyrosine kinase): involved in, IMP PMID:21518868
- IFI6 (interferon alpha inducible protein 6): involved in, IMP PMID:25757571
- MIR21 (microRNA 21): involved in, IMP PMID:24012640
- MVB12A (multivesicular body subunit 12A): involved in, IMP (part of ubiquitin-dependent protein catabolic process via the multivesicular body sorting pathway) PMID:20654576; IBA
- MVB12B (multivesicular body subunit 12B): involved in, IMP (part of ubiquitin-dependent protein catabolic process via the multivesicular body sorting pathway) PMID:20654576; IBA
- PTPN12 (protein tyrosine phosphatase non-receptor type 12): involved in, IMP PMID:27134172; IBA
- RHBDF1 (rhomboid 5 homolog 1): involved in, IMP PMID:18832597; IBA
- RHBDF2 (rhomboid 5 homolog 2): involved in, IBA
- WDR54 (WD repeat domain 54): involved in, IDA PMID:30458214

Further genes annotated to more specific terms (62):
- ADAM17 (ADAM metallopeptidase domain 17)
- ADRA2A (adrenoceptor alpha 2A)
- AFAP1L2 (actin filament associated protein 1 like 2)
- AGR2 (anterior gradient 2, protein disulphide isomerase family member)
- AGT (angiotensinogen)
- ANTXR1 (ANTXR cell adhesion molecule 1)
- CBL (Cbl proto-oncogene)
- CBLB (Cbl proto-oncogene B)
- CBLC (Cbl proto-oncogene C)
- CCDC88A (coiled-coil and HOOK domain protein 88A)
- CHMP6 (charged multivesicular body protein 6)
- CNOT9 (CCR4-NOT transcription complex subunit 9)
- DAB2IP (DAB2 interacting protein)
- DGKD (diacylglycerol kinase delta)
- DUSP3 (dual specificity phosphatase 3)
- EGFR (epidermal growth factor receptor)
- ERRFI1 (ERBB receptor feedback inhibitor 1)
- FASLG (Fas ligand)
- FBXW7 (F-box and WD repeat domain containing 7)
- GPER1 (G protein-coupled estrogen receptor 1)
- GPRC5A (G protein-coupled receptor class C group 5 member A)
- HAP1 (huntingtin associated protein 1)
- HIP1 (huntingtin interacting protein 1)
- HIP1R (huntingtin interacting protein 1 related)
- ITGA1 (integrin subunit alpha 1)
- MIR133A1 (microRNA 133a-1)
- MIR29A (microRNA 29a)
- MMP9 (matrix metallopeptidase 9)
- MVP (major vault protein)
- NEU3 (neuraminidase 3)
- NPPA (natriuretic peptide A)
- NUP62 (nucleoporin 62)
- PDE6G (phosphodiesterase 6G)
- PDE6H (phosphodiesterase 6H)
- PLAU (plasminogen activator, urokinase)
- PLAUR (plasminogen activator, urokinase receptor)
- PTK6 (protein tyrosine kinase 6)
- PTPN2 (protein tyrosine phosphatase non-receptor type 2)
- PTPN3 (protein tyrosine phosphatase non-receptor type 3)
- PTPRJ (protein tyrosine phosphatase receptor type J)
- RAB7A (RAB7A, member RAS oncogene family)
- RALA (RAS like proto-oncogene A)
- RALB (RAS like proto-oncogene B)
- RNF115 (ring finger protein 115)
- RNF126 (ring finger protein 126)
- SACK1B (scaffolding CK1 anchoring protein B)
- SH3GL2 (SH3 domain containing GRB2 like 2, endophilin A1)
- SHKBP1 (SH3KBP1 binding protein 1)
- SNX5 (sorting nexin 5)
- SNX6 (sorting nexin 6)
- SOCS4 (suppressor of cytokine signaling 4)
- SOCS5 (suppressor of cytokine signaling 5)
- SOS1 (SOS Ras/Rac guanine nucleotide exchange factor 1)
- SPRY1 (sprouty RTK signaling antagonist 1)
- SPRY2 (sprouty RTK signaling antagonist 2)
- SPRY3 (sprouty RTK signaling antagonist 3)
- SPRY4 (sprouty RTK signaling antagonist 4)
- TGFB1 (transforming growth factor beta 1)
- TSG101 (tumor susceptibility 101)
- VPS25 (vacuolar protein sorting 25 homolog)
- ZFYVE28 (zinc finger FYVE-type containing 28)
- ZGPAT (zinc finger CCCH-type and G-patch domain containing)
